Protein kinase D (PRKD1)
Therapeutic Target Database, literature-reported target

Gene: PRKD1
Synonyms: nPKC-mu; nPKC-D1; Serine/threonine-protein kinase D1; Protein kinase C mu type; PRKCM; PKD1; PKD
Class: Kinase
EC number: EC 2.7.11.13
Function: Phosphorylates the epidermal growth factor receptor (EGFR) on dual threonine residues, which leads to the suppression of epidermal growth factor (EGF)-induced MAPK8/JNK1 activation and subsequent JUN phosphorylation. Phosphorylates RIN1, inducing RIN1 binding to 14-3-3 proteins YWHAB, YWHAE and YWHAZ and increased competition with RAF1 for binding to GTP-bound form of Ras proteins (NRAS, HRAS and KRAS). Acts downstream of the heterotrimeric G-protein beta/gamma-subunit complex to maintain the structural integrity of the Golgi membranes, and is required for protein transport along the secretory pathway. In the trans-Golgi network (TGN), regulates the fission of transport vesicles that are on their way to the plasma membrane. May act by activating the lipid kinase phosphatidylinositol 4-kinase beta (PI4KB) at the TGN for the local synthesis of phosphorylated inositol lipids, which induces a sequential production of DAG, phosphatidic acid (PA) and lyso-PA (LPA) that are necessary for membrane fission and generation of specific transport carriers to the cell surface. Under oxidative stress, is phosphorylated at Tyr-463 via SRC-ABL1 and contributes to cell survival by activating IKK complex and subsequent nuclear translocation and activation of NFKB1. Involved in cell migration by regulating integrin alpha-5/beta-3 recycling and promoting its recruitment in newly forming focal adhesion. In osteoblast differentiation, mediates the bone morphogenetic protein 2 (BMP2)-induced nuclear export of HDAC7, which results in the inhibition of HDAC7 transcriptional repression of RUNX2. In neurons, plays an important role in neuronal polarity by regulating the biogenesis of TGN-derived dendritic vesicles, and is involved in the maintenance of dendritic arborization and Golgi structure in hippocampal cells. May potentiate mitogenesis induced by the neuropeptide bombesin or vasopressin by mediating an increase in the duration of MAPK1/3 (ERK1/2) signaling, which leads to accumulation of immediate-early gene products including FOS that stimulate cell cycle progression. Plays an important role in the proliferative response induced by low calcium in keratinocytes, through sustained activation of MAPK1/3 (ERK1/2) pathway. Downstream of novel PKC signaling, plays a role in cardiac hypertrophy by phosphorylating HDAC5, which in turn triggers XPO1/CRM1-dependent nuclear export of HDAC5, MEF2A transcriptional activation and induction of downstream target genes that promote myocyte hypertrophy and pathological cardiac remodeling. Mediates cardiac troponin I (TNNI3) phosphorylation at the PKA sites, which results in reduced myofilament calcium sensitivity, and accelerated crossbridge cycling kinetics. The PRKD1-HDAC5 pathway is also involved in angiogenesis by mediating VEGFA-induced specific subset of gene expression, cell migration, and tube formation. In response to VEGFA, is necessary and required for HDAC7 phosphorylation which induces HDAC7 nuclear export and endothelial cell proliferation and migration. During apoptosis induced by cytarabine and other genotoxic agents, PRKD1 is cleaved by caspase-3 at Asp-378, resulting in activation of its kinase function and increased sensitivity of cells to the cytotoxic effects of genotoxic agents. In epithelial cells, is required for transducing flagellin-stimulated inflammatory responses by binding and phosphorylating TLR5, which contributes to MAPK14/p38 activation and production of inflammatory cytokines. May play a role in inflammatory response by mediating activation of NF-kappa-B. May be involved in pain transmission by directly modulating TRPV1 receptor. Plays a role in activated KRAS-mediated stabilization of ZNF304 in colorectal cancer (CRC) cells. Regulates nuclear translocation of transcription factor TFEB in macrophages upon live S. enterica infection. Serine/threonine-protein kinase that converts transient diacylglycerol (DAG) signals into prolonged physiological effects downstream of PKC, and is involved in the regulation of MAPK8/JNK1 and Ras signaling, Golgi membrane integrity and trafficking, cell survival through NF-kappa-B activation, cell migration, cell differentiation by mediating HDAC7 nuclear export, cell proliferation via MAPK1/3 (ERK1/2) signaling, and plays a role in cardiac hypertrophy, VEGFA-induced angiogenesis, genotoxic-induced apoptosis and flagellin-stimulated inflammatory response.

Drugs by highest clinical status
Investigative: K252a (inhibitor); CRT0066101 (inhibitor); BPKDi (inhibitor); CID755673 (inhibitor); INDUS-815B (modulator); G6976 (inhibitor)
